# nucleotide-activated protein kinase complex

Organism: Saccharomyces cerevisiae S288C
Source: Gene Ontology annotations
Aspect: cellular component
Evidence codes: IBA biological aspect of ancestor; IDA direct assay; IEA electronic annotation; IPI physical interaction

A protein complex that possesses nucleotide-dependent protein kinase activity. The nucleotide can be AMP (in S. pombe and human) or ADP (in S. cerevisiae).

Genes annotated directly (7):
- CRP1 (Crp1p): part of, IBA
- GAL83 (Gal83p): part of, IDA PMID:12393914; IPI with SNF1 PMID:7813428; IPI with SNF1 PMID:9121458; IPI with SNF4 PMID:9121458; 2 more
- MDG1 (Mdg1p): part of, IBA
- SIP1 (Sip1p): part of, IDA PMID:12393914; IPI with SNF1 PMID:1496382; IPI with SNF1 PMID:7813428; IPI with SNF1 PMID:9121458; 2 more
- SIP2 (Sip2p): part of, IDA PMID:12393914; IPI PMID:22019086; IPI with SNF1 PMID:7813428; IPI with SNF1 PMID:9121458; 3 more
- SNF1 (AMP-activated serine/threonine-protein kinase catalytic subunit SNF1): part of, IDA PMID:12393914; IPI PMID:22019086; IDA PMID:2481228; IPI with SNF4 PMID:2481228; 4 more
- SNF4 (AMP-activated serine/threonine-protein kinase regulatory subunit SNF4): part of, IDA PMID:12393914; IPI PMID:22019086; IDA PMID:2481228; IPI with SNF1 PMID:2481228; 6 more

Identifier: GO:0031588
Parent terms: is a intracellular protein-containing complex; is a protein kinase complex
